Organism: Homo sapiens
Source: Harmonizome dataset PFOCR Pathway Figure Associations 2023
Set type: pathway

Genes (7):
- PARP1 (poly(ADP-ribose) polymerase 1)
- XRCC1 (X-ray repair cross complementing 1)
- FEN1 (flap structure-specific endonuclease 1)
- MPG (N-methylpurine DNA glycosylase)
- POLB (DNA polymerase beta)
- UNG (uracil DNA glycosylase)
- PCNA (proliferating cell nuclear antigen)

Set: PMC2787666__F1
Base excision repair (BER) pathway (Pathway Figure Optical Character Recognition, )
Study: PMC2787666
Link: https://pfocr.wikipathways.org/figures/PMC2787666__F1.html
